prolactin signaling pathway
Canis lupus familiaris, Gene Ontology annotations

The series of molecular signals initiated by the binding of the peptide hormone prolactin to its receptor on the surface of a target cell, and ending with the regulation of a downstream cellular process, e.g. transcription.

Identifier: GO:0038161
Synonyms: PRL signaling pathway; prolactin-mediated signaling pathway
Parent terms: is a hormone-mediated signaling pathway; is a cytokine-mediated signaling pathway
Aspect: biological process
Evidence codes: IEA electronic annotation

Genes annotated directly (3):
- IL23R (interleukin 23 receptor): involved in, IEA
- PRLR (prolactin receptor): involved in, IEA
- RELA (RELA proto-oncogene, NF-kB subunit): involved in, IEA
